Organism: Homo sapiens
Source: ChEA3 tissue library, upper GI
Content: genes co-expressed with the factor in samples of this tissue

Co-expressed genes (300):
PADI3, GEMIN8P4, HOXD12, RP5-961K14.1, C1QL4, RP11-5P18.10, GTF2IP5, PAX7, DUSP5P1, EGFR, ABHD17AP4, SSTR5, SLC25A5P5, ALG1L6P, CDC25B, HOXD11, COL17A1, DEFB126, RP11-434D2.11, RP11-262H14.5, NEK2P4, MTX1LP, CAPN1, SCD, AC018641.7,
KRT74, SLC9A3P2, PSPHP1, ALX4, TLX1, OR7C2, SUMF2, PPIAP9, PKM, WNT3A, VAX2, TSSK6, HMX1, LHX3, CRYBB2, EN1, KLK6, HOXC13, POLD2P1, TAS2R38, RP11-146E13.5, DARS2, KRT9, H2BW1, FAM201B,
HDGF, GJA3, FASN, MYBL2, INHA, VN1R20P, KCNJ5-AS1, TIGD3, NUTM2F, LAMA5, FOXM1, SRP9P1, ULBP3, EIF5A, YWHAZP2, EMX1, TEX19, FAM53A, XRCC6P2, RP11-989E6.13, HSPE1P3, RANP1, HMGA1P8, IGFL1P1, MROH6,
GOT2, AJUBA, LY6E, CHCHD2, BNIP3P11, PFN1, OAS3, CHCHD2P8, AC078899.1, HOXC10, RP4-641G12.4, RPL9P29, G6PD, RP11-603B24.2, NCAPD2, RP11-565P22.6, WNT10A, AL021546.6, HNRNPA1P59, RANGAP1, KLK14, ESPNL, SLC7A8, WNT7B, RP11-540B6.2,
YBX1P2, ISG15, RP3-323B6.1, ANKRD63, ALPP, VOPP1, HNRNPA1P26, VSX2, RP11-571M6.15, SHMT2, TPX2, HOXC9, SLC25A5, ANXA8, AC090945.1, ARF3, PRR25, MTSS2, CTC-308K20.3, PAK6, PLK1, XRCC6, PSPH, ESPL1, CDH3,
IQCJ-SCHIP1, CCT5, MYOF, NUP210, ANLN, ST13P4, KCNH4, RP11-274B21.4, RCC2, AHCY, TKT, SLC2A4RG, EIF4H, RP11-216L13.21, MMP14, ITGB4, PDIA3, ARTN, B4GALT5, NAP1L4P2, UGT1A3, RP11-500M8.7, RP11-458F8.1, HNRNPA3P10, MSN,
GAPDHP38, KRT5, SSU72L5, GOLGA8K, HMGA1, HOXD13, HSFX1, KPNA2, RP11-34P13.16, HTR6, ANXA2P1, POTEF, RP4-738P11.4, PYGL, GAPDH, SAPCD2, BTBD16, RALY, KRT8P14, FSCN1, CYP2F2P, ATP1A1, SAR1AP1, UNC13D, LDHA,
TSSK5P, KLK9, ATP5F1B, PGAM1, PCNPP1, KRT18P28, KRT8P5, SH2D2A, CYB5B, BNC1, PPIAL4C, TPI1P2, TUBB4B, LMNB1, YWHAG, IRX2-DT, YBX1, SLC1A5, AC096582.9, RP11-293I14.2, CPA5, RP11-61N20.3, PRPS1P2, CEP55, GPC1,
IRAK1, ALDOA, GARS1, SSU72L2, MCM7, UGT1A2P, PSAT1, OLR1, CCDC187, SLC3A2, UCN2, RP11-819M15.2, CHMP4B, ITGA6, NIPSNAP2, FERMT1, FBXW11P1, TRIM6-TRIM34, NUP188, ACTR2, FIBCD1, GAPDHP65, TMED10P2, CTB-52I2.4, HOXD9,
HOXD10, PLS3, SACK1H, CCT6A, ZNF572, RP11-550F7.1, SPANXA1, SPANXA2, LPCAT1, RPS6KA4, ELF4, IL38, KDM1A, EEF1A1P16, RHEBL1, ATOH7, PABPC1, UGT1A6, AC005336.4, LLNLR-304A6.2, CSE1L, VSTM5, HNRNPA1P8, WNT8B, PPP1R26,
RPSAP76, IMPDH1P6, VAV2, IFNL1, OXCT2, COL6A4P1, HNRNPA3P12, HNRNPA1P28, CCT3, TVP23C-CDRT4, TP53TG5, RP11-493L12.6, PKDREJ, RP11-216L13.17, ZNF280A, PRNP, RPN2, PTGES, EIF5AP4, ST13P13, PXN, LAMP1, SLC25A6P5, CCT5P2, SCDP1,
RP11-598P20.3, EIF4A1P7, ISY1-RAB43, SCRN1, RP11-343C2.11, RP11-244F12.1, RANP6, LMNA, EEF1A2, GAA, GAPDHP69, TRIB3, CTD-3074O7.11, KLK4, ST13P12, APOBEC3B, RPL8, ZNF488, NPBWR1, MT-CO1, AP2M1, ACTL8, SNRPB, RP11-761N21.2, KRT8P32

Transcription factor: ZNF385A (zinc finger protein 385A)
